Organism: Mus musculus
Source: Enrichr library miRTarBase 2017
Set type: experimentally supported targets of a microRNA
Resource: http://mirtarbase.mbc.nctu.edu.tw/

Genes (19):
Atad2, Bmpr2, Cdnf, Cnnm1, Dnmt3a, Intu, Klhl21, Lars2, Lhfpl3, Lin28a, Mtor, Psmb11, Qki, Slc5a3, Slc7a14, Tgfbr3, Utp23, Wnt2b, Zbtb2

Gene set: mmu-miR-370-3p
